# cell cycle progression: increased rate

Organism: Saccharomyces cerevisiae S288C
Source: Saccharomyces Genome Database phenotype annotations

Progression of cells through the mitotic cell cycle.

Genes whose perturbation gives this phenotype (1):
- FKH1 (forkhead family transcription factor FKH1): null, classical genetics, alpha-factor block release, increased rate of progression through the S and G2/M phases of the cell cycle PMID:10747051
